Set: PMC6625751 F1
Species: Homo sapiens
Database: Enrichr library PFOCR Pathways 2023
Study: PMC6625751
Set type: genes read from a pathway figure of a published paper
Resource: https://pfocr.wikipathways.org/

Genes (23):
- CD14 (CD14 molecule)
- CGAS (cyclic GMP-AMP synthase)
- CXCL10 (C-X-C motif chemokine ligand 10)
- IL6 (interleukin 6)
- IRAK1 (interleukin 1 receptor associated kinase 1)
- IRAK4 (interleukin 1 receptor associated kinase 4)
- IRF1 (interferon regulatory factor 1)
- IRF3 (interferon regulatory factor 3)
- IRF7 (interferon regulatory factor 7)
- JAK1 (Janus kinase 1)
- MAVS (mitochondrial antiviral signaling protein)
- MYD88 (MYD88 innate immune signal transduction adaptor)
- STAT1 (signal transducer and activator of transcription 1)
- STAT2 (signal transducer and activator of transcription 2)
- TLR3 (toll like receptor 3)
- TLR4 (toll like receptor 4)
- TLR7 (toll like receptor 7)
- TLR8 (toll like receptor 8)
- TLR9 (toll like receptor 9)
- TNF (tumor necrosis factor)
- TRAF6 (TNF receptor associated factor 6)
- TREX1 (three prime repair exonuclease 1)
- TYK2 (tyrosine kinase 2)
